Disease: craniofacial dysmorphism, skeletal anomalies, and mental retardation syndrome
Species: Homo sapiens
Database: Rat Genome Database disease ontology annotations
Description: A syndrome that is characterized by abnormal development of the brain and structures in the face and torso including facial dysmorphism, intellectual deficit costovertebral abnormalities, and delayed development of speech and movement (motor) skills.
Identifier: DOID:0081072
Synonyms: cerebro-facio-thoracic dysplasia; cerebrofaciothoracic dysplasia; CFSMR; craniofacial dysmorphism, skeletal anomalies, and impaired intellectual development syndrome; Pascual-Castroviejo syndrome; TMCO1 defect syndrome
Parent terms: is a intellectual disability; is a syndrome; is a Multiple Abnormalities
Child terms with annotated genes: craniofacial dysmorphism, skeletal anomalies, and impaired intellectual development syndrome 1 (1); craniofacial dysmorphism, skeletal anomalies, and impaired intellectual development syndrome 2 (1)
Evidence codes: IAGP association of genotype and phenotype; ISS sequence or structural similarity

Genes annotated directly (1):
- TMCO1 (transmembrane and coiled-coil domains 1): IAGP from ClinVar PMID:20018682; IAGP from ClinVar PMID:25741868; ISS from MouseDO

Further genes annotated to more specific terms (1):
- RAB5IF (RAB5 interacting factor)
